GO term: ribonuclease MRP complex
Species: Xenopus laevis
Database: Gene Ontology annotations
Description: A ribonucleoprotein complex that contains an RNA molecule of the snoRNA family, and cleaves the rRNA precursor as part of rRNA transcript processing. It also has other roles: In S. cerevisiae it is involved in cell cycle-regulated degradation of daughter cell-specific mRNAs, while in mammalian cells it also enters the mitochondria and processes RNAs to create RNA primers for DNA replication.
Identifier: GO:0000172
Synonyms: ribonuclease mitochondrial RNA processing complex; RNase MRP complex
Parent terms: is a sno(s)RNA-containing ribonucleoprotein complex; is a endoribonuclease complex
Aspect: cellular component
Evidence codes: IEA electronic annotation

Genes annotated directly: part of, IEA (5):
- pop4.L (POP4 homolog, ribonuclease P/MRP subunit L homeolog)
- pop1.L (POP1 homolog, ribonuclease P/MRP subunit L homeolog)
- rpp38.S (ribonuclease P/MRP 38kDa subunit S homeolog)
- pop7.L (POP7 homolog, ribonuclease P/MRP subunit L homeolog)
- pop7.S (POP7 homolog, ribonuclease P/MRP subunit S homeolog)
